Organism: Homo sapiens
Source: miEAA, miRPathDB GO Biological process mature

microRNAs (1):
hsa-miR-135a-5p

microRNA set: behavioral defense response
